MP_ABNORMAL_IMMUNE_SYSTEM_DEVELOPMENT
Mus musculus, MSigDB 2026.2.Mm, Mammalian Phenotype Ontology

any anomaly in the process whose specific outcome is the progression of an organismal system whose objective is to provide calibrated responses by an organism to a potential internal or invasive threat, over time, from its formation to the mature structure

Exact source: MP:0020981

Members (607):
1700016L21Rik, Abcg1, Abl1, Ackr4, Adam17, Adgrg3, Adm, Aff1, Agtpbp1, Aicda, Aire, Akap13, Alox15, Ank1, Aplf, Ar, Arhgap17, Arhgap45, Arid3a, Arid4a, Arid5b, Arl4d, Arpc1b, Asah1, Asxl1,
Atm, Atp11c, Avpr1a, Azi2, Bach2, Bad, Batf, Batf3, Bcl10, Bcl11a, Bcl11b, Bcl2, Bcl2l11, Bcl3, Bcl6, Bhlhe40, Bhlhe41, Birc3, Blnk, Bmal1, Bmf, Bmi1, Bnip3l, Bst1, Btk,
C1galt1, C1qtnf4, C3ar1, Cacnb4, Cadm1, Calcrl, Card11, Carm1, Casp3, Cbfa2t3, Cbfb, Cbl, Cbx2, Cbx4, Ccl21a, Ccnb2, Ccnd3, Ccr6, Ccr7, Ccr9, Cd19, Cd1d1, Cd22, Cd247, Cd24a,
Cd27, Cd274, Cd28, Cd36, Cd37, Cd3d, Cd3e, Cd3g, Cd4, Cd40lg, Cd5, Cd59a, Cd5l, Cd69, Cd7, Cd72, Cd74, Cd79a, Cd79b, Cd81, Cd82, Cd83, Cd8a, Cd8b1, Cdh17,
Cdk6, Cdkn2a, Cebpa, Cebpe, Chordc1, Chrnb2, Ciita, Cish, Clec4n, Clptm1l, Clta, Cog6, Col10a1, Copa, Cr2, Crkl, Crlf2, Csf1r, Csf3, Csf3r, Ctla4, Ctsd, Ctse, Ctsg, Ctsl,
Cttnbp2, Cux1, Cxcl12, Cxcr2, Cxcr4, Cyld, Cyren, Cyrib, Dbr1, Dcc, Dck, Dclre1c, Def6, Dlk1, Dmp1, Dnajc11, Dnmt3b, Dock10, Dock2, Dock8, Dsg3, Duoxa2, E2f1, E2f2, E2f4,
Ebf1, Ece1, Egln1, Elf1, Elf4, Elk4, Eps15, Epsti1, Ercc1, Ercc6l2, Erg, Ern1, Esr1, Esr2, Ets1, Ewsr1, Exo1, Fam72a, Fas, Fasl, Fbxo4, Fbxo7, Fcamr, Fcgr1, Fes,
Fgfr2, Fli1, Flt3, Flt3l, Fnip1, Fos, Foxn1, Foxp1, Foxp3, Fyn, Fzd9, Gab2, Gadd45a, Gadd45b, Gadd45g, Gata1, Gata3, Gcnt1, Gfi1, Gimap5, Git2, Glb1, Gm36723, Gmds, Gnrh1,
Gon4l, Gpr15, Gpr174, Grap2, Gsta4, Gt(ROSA)26Sor, H2-Ab1, H2-DMa, H2ax, Havcr1, Hax1, Hells, Hhex, Hivep3, Hmga1, Hmgb3, Hnrnpll, Hoxc4, Hprt1, Hsd17b11, Htra2, Icos, Icosl, Id1, Id3,
Ifnb1, Ifng, Ifngr1, Ifngr2, Igha, Ighd, Ighg1, Ighg2c, Ighm, Igkc, Iglc1, Igll1, Ikbkb, Ikzf1, Ikzf3, Il10, Il10rb, Il11ra1, Il13, Il13ra1, Il15, Il17ra, Il18bp, Il1rn, Il2,
Il21, Il21r, Il23r, Il27, Il2rb, Il2rg, Il3, Il3ra, Il4, Il5ra, Il6, Il6st, Il7, Il7r, Immp2l, Inpp5d, Irak3, Irf1, Irf4, Irf8, Itgb2, Itk, Itpkb, Jag2, Jak1,
Jak3, Kat6a, Kctd9, Kdelr1, Khdrbs1, Kit, Kitl, Klf13, Klhl6, Klrk1, Kmt2a, Kmt2e, Lama2, Lat, Lbr, Lck, Lcn2, Lcp2, Lig4, Lmbr1l, Lpxn, Lrfn2, Lrrc8a, Lsp1, Lta,
Ltb, Ly6a, Lyl1, Lyn, Malt1, Maml1, Map3k14, Map4k3, Mapk14, Mapk8, Mapk9, Marchf1, Mcemp1, Mcl1, Mcm4, Mdc1, Mdm2, Mecom, Mgat2, Mir142hg, Mir146, Mir155, Mir223, Mmd, Mmp19,
Mmp9, Morrbid, Mre11a, Ms4a1, Msh2, Msi2, Msmp, Mtor, Mtss1, Myb, Myc, Myd88, Myh9, Mzb1, Mzf1, Ncaph2, Nckap1l, Ncoa3, Ncor1, Ndst2, Nfatc1, Nfil3, Nfkb1, Nfkb2, Nfkbia,
Nfkbid, Nfkbie, Nhej1, Niban3, Nlk, Nod2, Notch1, Npm1, Nprl3, Npy1r, Nqo2, Nras, Nudcd3, Parl, Pax1, Pax5, Paxx, Pclaf, Pcna, Pcsk1, Pdcd1, Pdia6, Pepd, Pfas, Pfdn1,
Pgap3, Pgm3, Phc1, Phf20, Pias4, Picalm, Pik3ap1, Pik3c2a, Pik3cd, Pik3cg, Pik3r1, Pirb, Pkn1, Pknox1, Pla2g3, Pla2g4a, Pla2g6, Plcd1, Plcg2, Plek2, Plpp6, Plscr1, Pml, Pms2, Pnp,
Polb, Pole3, Pole4, Polg, Poll, Polm, Polq, Pou2af1, Pou2f2, Pparg, Ppic, Ppm1d, Ppp3cb, Primpol, Prkcd, Prkch, Prkcq, Prkdc, Procr, Prox1, Psmb11, Psme3, Ptcra, Ptger1, Ptgs2,
Ptpn11, Ptpn2, Ptpn22, Ptpn6, Ptpn9, Ptprc, Ptprj, Rac2, Rad50, Rag1, Rag2, Ramp2, Rarres1, Rasgrp1, Rassf5, Rb1, Rc3h1, Rel, Rela, Relb, Rev1, Rev3l, Rftn1, Rgs13, Rhoh,
Rif1, Rigi, Ripply3, Rnase2a, Rnf168, Rnf8, Rorc, Rpl22, Rragc, Rsad2, Runx1, Runx3, Ruvbl2, S1pr1, S1pr4, S1pr5, Samd3, Samd9l, Sash3, Satb1, Scmh1, Sema4a, Senp1, Serpini2, Sesn1,
Sfn, Sgpl1, Sh2b2, Sh2b3, Sh2d1a, Sh3bp2, Shld1, Siglecf, Siglecg, Sin3b, Sirt6, Sit1, Skint1, Skp2, Sla, Slc19a1, Slc19a2, Slc1a5, Slc29a3, Slc37a4, Slc39a3, Slc40a1, Slx4, Smad3, Smad7,
Smap1, Snai2, Snrnp40, Socs1, Sod2, Son, Sox4, Sp3, Spen, Spi1, Spib, Spns2, Sppl2a, St14, St6gal1, Stat1, Stat2, Stat4, Stat5a, Stat5b, Stat6, Stim1, Sting1, Stk17b, Stk4,
Swap70, Syk, Tac4, Tap1, Tarm1, Tbata, Tbx1, Tbx21, Tcf12, Tcf21, Tcf3, Tcf4, Tcf7, Tcim, Tdp2, Tdrd3, Ten1, Tespa1, Tet2, Tfap4, Themis, Tinf2, Tle4, Tlx1, Tnf,
Tnfaip3, Tnfrsf11a, Tnfrsf11b, Tnfrsf13b, Tnfrsf13c, Tnfrsf25, Tnfsf10, Tnfsf11, Tnfsf12, Tnfsf13, Tnfsf13b, Tnfsf15, Tox, Tox2, Tpm4, Tpp2, Tpsab1, Tpsb2, Traf2, Traf3, Traf3ip2, Traf3ip3, Traf6, Trbv13-2, Trp53,
Trp53bp1, Tsc22d3, Tshr, Tslp, Tusc2, Twsg1, Tyk2, Tyrobp, Unc93b1, Ung, Vav1, Vav2, Vdr, Vpreb1a, Vtcn1, Was, Wbp1l, Wdr1, Wipf1, Wt1, Xrcc5, Xrcc6, Zap70, Zbtb1, Zbtb7a,
Zbtb7b, Zc3h12a, Zc3h12c, Zeb1, Zfp335, Zfp35, Zfp574
